Organism: Arabidopsis thaliana
Source: Gene Ontology annotations
Aspect: biological process
Evidence codes: IBA biological aspect of ancestor; IEA electronic annotation; IMP mutant phenotype; TAS traceable author statement

Genes annotated directly (6):
- AtkdsA1 (Aldolase-type TIM barrel family protein): acts upstream of or within, TAS PMID:12754267 | involved in, TAS PMID:18503041; IEA
- ATKDSA2 (Aldolase superfamily protein): acts upstream of or within, TAS PMID:12754267 | involved in, TAS PMID:18503041; IEA
- MGP4 (Nucleotide-diphospho-sugar transferase family protein): acts upstream of or within, IMP PMID:21288267 | involved in, IBA
- RGXT1: acts upstream of or within, IMP PMID:17056709 | involved in, IBA
- RGXT2: acts upstream of or within, IMP PMID:17056709 | involved in, IBA
- RGXT3: involved in, IBA

Shown not to apply (1):
- RHD1 (NAD(P)-binding Rossmann-fold superfamily protein): involved in, IMP PMID:16500990

GO term: rhamnogalacturonan II biosynthetic process
The chemical reactions and pathways resulting in the formation of rhamnogalacturonan II, a low molecular mass (5 - 10KDa) pectic polysaccharide, conserved in the primary walls of dicotyledenous and monocotyledenous plants and gymnosperms.
Identifier: GO:0010306
Parent terms: is a galacturonan metabolic process; is a cell wall pectin biosynthetic process
